Gene set: abnormal gastric gland morphology
Species: Mus musculus (genes given as human orthologs)
Database: Harmonizome dataset MPO Gene-Phenotype Associations
Description: any structural anomaly of any of the branched tubular glands in the mucosa of the fundus and body of the stomach that contain parietal cells that secrete hydrochloric acid and zymogenic cells that produce pepsin (Mammalian Phenotype Ontology, MP_0003892)
Link: http://www.informatics.jax.org/searches/Phat.cgi?id=MP:0003892
Set type: phenotype
Association: gene-phenotype associations from phenotyping studies of knockout mice
Measurement: association by various assays depending on phenotype

Genes (27):
BHLHA15, GAST, OCLN, SLC9A4, NKX6-3, KCNE2, EZR, ATP4A, SLC4A2, SMAD1, CCKBR, SLC26A9, SEC23B, CA9, TRIM50, MCOLN1, RUNX3, KCNQ1, FOXL1, AGR2, PDX1, ATP4B, CLDN18, SLC9A2, SST,
HRH2, FGF10
